Organism: Rattus norvegicus
Source: Wikipathways, Enrichment Map gene sets

Genes (41):
Eif4ebp1, Ptk2, Pik3r5, Crk, Cblc, Akt3, Elk1, Src, Map2k1, Cdkn1b, Nrg3, Erbb2, Hbegf, Pak4, Btc, Areg, Gsk3b, Gab1, Bad, Mapk8, Rps6kb1, Sos1, Shc2, Camk2a, Jun,
Tgfa, Map2k7, Nrg2, Mapk1, Cdkn1a, Egf, Egfr, Grb2, Abl1, Mtor, Plcg1, Hras, Prkca, Ereg, Stat5a, Nrg1

Pathway: ErbB signaling pathway
Identifier: WP1299
